cellular response to arachidonate
Canis lupus familiaris, Gene Ontology annotations

Any process that results in a change in state or activity of a cell (in terms of movement, secretion, enzyme production, gene expression, etc.) as a result of an arachidonic acid stimulus.

Identifier: GO:1904551
Synonyms: cellular response to arachidonic acid
Parent terms: is a cellular response to fatty acid; is a response to arachidonate
Aspect: biological process
Evidence codes: IEA electronic annotation

Genes annotated directly (2):
- KCNK10 (potassium two pore domain channel subfamily K member 10): involved in, IEA
- KCNK4 (potassium two pore domain channel subfamily K member 4): involved in, IEA
